GO term: steroid biosynthetic process
Species: Caenorhabditis elegans
Database: Gene Ontology annotations
Description: The chemical reactions and pathways resulting in the formation of steroids, compounds with a 1,2,cyclopentanoperhydrophenanthrene nucleus; includes de novo formation and steroid interconversion by modification.
Identifier: GO:0006694
Synonyms: steroid anabolism; steroid biosynthesis; steroid formation; steroid synthesis; steroidogenesis
Parent terms: is a steroid metabolic process; is a lipid biosynthetic process
Child terms with annotated genes: sterol biosynthetic process (11)
Aspect: biological process
Evidence codes: IBA biological aspect of ancestor; IDA direct assay; IEA electronic annotation

Genes annotated directly (1):
- let-767 (Very-long-chain 3-oxooacyl-coA reductase let-767): involved in, IDA PMID:17951538

Genes annotated directly: involved in, IBA (4):
- srdf-2.1 (3-oxo-5alpha-steroid 4-dehydrogenase (NADP(+)))
- srdf-2.2 (3-oxo-5alpha-steroid 4-dehydrogenase (NADP(+)))
- Y62E10A.6 (NADPH:adrenodoxin oxidoreductase, mitochondrial)
- ZK1251.3 (3-oxo-5alpha-steroid 4-dehydrogenase (NADP(+)))

Genes annotated directly: involved in, IEA (4):
- C32D5.12 (3-beta hydroxysteroid dehydrogenase/isomerase domain-containing protein)
- hsd-3 (3-beta hydroxysteroid dehydrogenase/isomerase domain-containing protein)
- hsd-2 (3-beta hydroxysteroid dehydrogenase/isomerase domain-containing protein)
- hsd-1 (3beta-hydroxysteroid dehydrogenase/Delta(5)-Delta(4) isomerase 1)

Further genes annotated to more specific terms (10):
mvk-1, F35C8.5, dhcr-7, F49E12.10, F32D8.13, strm-1, dhcr-24, hmgr-1, drd-1, Y48B6A.13
